Organism: Homo sapiens
Source: Enrichr library DepMap CRISPR GeneDependency CellLines 2023
Set type: genes whose CRISPR knockout reduces the fitness of a cancer cell line
Resource: https://depmap.org/

Genes (479):
AARS2, AASDHPPT, ABRAXAS1, ACOX1, ADAMTSL4, ADAT2, ADAT3, AGAP9, AIFM1, ALG5, ALG8, AMY2A, ANG, ANKRD23, ANKRD49, AQP7, ARF1, ARHGEF7, ARPC2, ASCC3, ASH2L, ATP23, ATP5ME, ATP5MG, ATP5PF,
ATXN10, AURKAIP1, B3GAT3, BARD1, BCS1L, BET1, BIRC6, BRAP, BRCA1, BRCA2, BRD2, BTAF1, C18ORF21, C1D, C1QBP, CAB39, CACYBP, CAMLG, CAPRIN1, CASC3, CCDC12, CCDC137, CCDC51, CCNB1IP1, CCNC,
CDK6, CEP135, CEP295, CEP350, CEP44, CEP55, CEP85, CEP97, CEPT1, CFAP276, CFDP1, CHD8, CHTOP, CIART, CIT, CKAP2L, CKS2, CMC1, CNTNAP3, COA5, COA7, COASY, COG2, COG4, COG6,
COG7, COX10, COX5B, COX6C, CPAMD8, CTC1, CUL2, CWC25, CXXC1, CYB5B, CYFIP1, DARS2, DCPS, DDA1, DDX19A, DDX28, DLST, DNAJA1, DNAJB6, DNAJC2, DNLZ, DOLK, DPM1, DPY30, DRAP1,
DROSHA, EAF1, EARS2, EDF1, EEF1A1, EFR3A, EGFR, ELOF1, EMC1, EMC2, EMC4, ENSA, ERBB2, ERBB3, ERCC6L, EXT1, EXT2, EXTL2, EXTL3, FAAP24, FANCF, FANCM, FAR2, FARS2, FCGR1A,
FERMT3, FH, FIS1, FLII, FOSL1, FUBP1, G3BP1, GATAD2A, GATB, GCN1, GCSH, GET1, GFM1, GGT1, GJA3, GLMN, GMNN, GNAQ, GOLT1B, GPATCH1, GRHL2, GSDMA, GTPBP10, GTPBP8, GZMH,
H3-4, H3C4, HAPSTR1, HARS2, HEMK2, HIKESHI, HJV, HK2, HNRNPF, HSD17B10, HSD17B12, HSF1, HSPA13, HSPA14, ICE2, IDH3A, IER3IP1, IKBKG, IMMT, IMPDH2, INTS15, INTS4, KCNA10, KDM8, KIF14,
KIFBP, KRTAP21-1, LAGE3, LARS2, LCE1F, LCE2C, LEMD2, LIAS, LLPH, LRRC37A2, LSM12, LUC7L2, MARCHF5, MATR3, MBTPS2, MCMBP, MEAF6, MED10, MED15, MED19, MED23, MED24, METTL15, METTL17, MIPEP,
MMGT1, MOGS, MRE11, MRPL11, MRPL12, MRPL13, MRPL14, MRPL16, MRPL17, MRPL18, MRPL19, MRPL2, MRPL20, MRPL23, MRPL24, MRPL28, MRPL3, MRPL42, MRPL44, MRPL46, MRPL47, MRPL48, MRPL50, MRPL51, MRPL52,
MRPL54, MRPL58, MRPL9, MRPS15, MRPS17, MRPS18B, MRPS18C, MRPS2, MRPS25, MRPS26, MRPS27, MRPS28, MRPS30, MRPS31, MRPS33, MRPS35, MRPS6, MRPS7, MRPS9, MTF1, MTIF2, MYBL2, NAA30, NAA35, NAF1,
NAMPT, NARS2, NCKAP1, NDRG2, NKAPD1, NKTR, NME2, NOA1, NOSIP, NPM1, NR2C2AP, NRDC, NSMCE1, NSMCE2, NSMCE4A, NSRP1, NSUN4, NUP35, NUTM2A, NXT1, ODR4, OR11H6, OR4C46, OR4K13, OR4N5,
ORC3, OSBPL9, OST4, PABIR1, PALB2, PARL, PARS2, PC, PCNX3, PDCD5, PDCD6IP, PEX11B, PGM3, PHF12, PIK3R4, PITRM1, PKN2, PMM2, PMVK, PNKP, POC1A, POLG, POLG2, POLR1G, POLR2M,
POLR3D, PPA2, PPP1R35, PRCC, PRDM10, PRKRIP1, PRORP, PRPF39, PSMG1, PTCD1, PTDSS1, PTP4A2, QRSL1, RAB18, RAB7A, RAD50, RALGAPA1, RASGRP2, RB1CC1, RBM10, RBM15, RBM18, RBSN, RCC1L, RELA,
REV3L, REXO2, RGP1, RIPK3, RNASE3, RNASEK, RNF168, RNF31, RNF40, RPIA, RPL13A, RPL15, RPL21, RPL23A, RPL35A, RPL36A, RPL6, RPL7L1, RPP25L, RPRD1B, RPRD2, RPS10, RPS2, RPSA, RPUSD4,
RRN3, RRP36, RTRAF, RTTN, SAMD4B, SAP130, SCG5, SCNM1, SDHAF2, SEPTIN14, SETDB1, SHC1, SLC20A1, SLC25A26, SLC25A5, SLC29A2, SLC35B2, SLC4A7, SMG1, SMS, SNRPA, SNRPD3, SOCS3, SPICE1, SPNS1,
SPRR1B, SPTSSA, SREBF1, SSBP1, SSBP3, SSR2, STAG2, STARD7, STEEP1, STIP1, STN1, STT3A, SUMO2, SURF4, SUZ12, SYNCRIP, TADA2A, TADA3, TAF13, TAF1D, TAF3, TAFAZZIN, TBL1XR1, TEAD1, TEDC1,
TEDC2, TEFM, TEN1, TENT4B, TFAP4, TFG, TGFBRAP1, THRAP3, TIMM17A, TIMM50, TIMM8A, TIPARP, TM2D1, TM9SF2, TMEM165, TMEM167A, TMEM242, TMSB10, TOMM70, TOX4, TPRKB, TRIP13, TRMT10C, TRMT6, TRMT61A,
TRNAU1AP, TRUB2, TSEN34, TSPYL5, TTC5, TUBA3C, TUBD1, TUBE1, TUFM, TWF1, TWNK, TXNRD1, UBA5, UBA6, UBE2H, UBE2K, UBIAD1, UFC1, UFL1, UFM1, UFSP2, UGP2, UQCRB, UQCRQ, USE1,
USP18, VDAC2, VEZT, VMA21, VPS16, VPS45, VPS52, VPS53, VPS54, VTI1B, WAC, WAPL, WARS2, WASL, WDR36, WDR70, XRCC1, XYLT2, YIPF5, YME1L1, ZBTB12, ZC3H13, ZCCHC7, ZFX, ZNF236,
ZNF687, ZNHIT1, ZNRD2, ZW10

Gene set: CAL 27
